Organism: Homo sapiens
Source: Gene Ontology annotations
Aspect: biological process
Evidence codes: IBA biological aspect of ancestor; IDA direct assay; IEA electronic annotation; ISS sequence or structural similarity; NAS non-traceable author statement; TAS traceable author statement

Genes annotated directly (36):
- ATM (ATM serine/threonine kinase): involved in, TAS PMID:7792600
- C1orf146 (chromosome 1 open reading frame 146): involved in, ISS; IBA; IEA
- CCNB1IP1 (cyclin B1 interacting protein 1): involved in, IEA; ISS; IBA
- DMC1 (DNA meiotic recombinase 1): involved in, IDA PMID:15164066; IDA PMID:21307306; TAS PMID:8602360; IEA; 1 more
- KLHDC3 (kelch domain containing 3): involved in, NAS PMID:12606021
- MEIOB (meiosis specific with OB-fold): involved in, ISS; IEA
- MLH3 (mutL homolog 3): involved in, NAS PMID:12095912
- MND1 (meiotic nuclear divisions 1): involved in, IDA PMID:16407260; IEA; IBA
- MRE11 (MRE11 double strand break repair nuclease): involved in, TAS PMID:8530104; TAS PMID:9931460
- MSH4 (mutS homolog 4): involved in, NAS PMID:38348856; TAS PMID:9299235; IBA
- MSH5 (mutS homolog 5): involved in, NAS PMID:38348856
- PSMC3IP (PSMC3 interacting protein): involved in, IDA PMID:16407260
- RAD21 (RAD21 cohesin complex component): involved in, TAS PMID:8812457
- RAD50 (RAD50 double strand break repair protein): involved in, TAS PMID:8756642
- RAD51 (RAD51 recombinase): involved in, TAS PMID:8358431; ISS; IBA; IEA
- RAD51B (RAD51 paralog B): involved in, TAS PMID:9441753
- RAD51D (RAD51 paralog D): involved in, TAS PMID:9570954; IBA
- REC8 (REC8 meiotic cohesin complex component): involved in, TAS PMID:10207075
- RNF212 (ring finger protein 212): involved in, IEA; ISS
- RNF212B (ring finger protein 212B): involved in, IEA
- SFR1 (SWI5 dependent homologous recombination repair protein 1): involved in, NAS PMID:21252223
- SHOC1 (shortage in chiasmata 1): involved in, ISS
- SPO11 (SPO11 initiator of meiotic double strand breaks): involved in, TAS PMID:10534401; IEA; ISS; IBA
- SWI5 (SWI5 homologous recombination repair protein): involved in, NAS PMID:21252223
- SYCE1 (synaptonemal complex central element protein 1): involved in, NAS PMID:27142324
- SYCE2 (synaptonemal complex central element protein 2): involved in, NAS PMID:27142324
- SYCE3 (synaptonemal complex central element protein 3): involved in, NAS PMID:27142324; IEA; ISS; IBA
- SYCP1 (synaptonemal complex protein 1): involved in, TAS PMID:1464329; NAS PMID:27142324; ISS; IEA
- SYCP2 (synaptonemal complex protein 2): involved in, NAS PMID:27142324
- SYCP3 (synaptonemal complex protein 3): involved in, NAS PMID:27142324
- TEX11 (testis expressed 11): involved in, ISS; IBA; IEA
- TEX12 (testis expressed 12): involved in, NAS PMID:27142324
- TEX19 (testis expressed 19): involved in, ISS
- TOP6BL (TOP6B like initiator of meiotic double strand breaks): involved in, ISS; IBA; IEA
- TRIP13 (thyroid hormone receptor interactor 13): involved in, ISS; IBA
- UBR2 (ubiquitin protein ligase E3 component n-recognin 2): involved in, ISS; IEA

Genes annotated directly: involved in, IBA (4):
CNTD1, RAD51C, RAD54L, RAD54B

Complexes and other annotated entities (4):
- HOP2-MND1 recombination assembly factor complex: involved in, IDA PMID:16407260
- SWI5-SFR1 recombination accessory factor complex: involved in, NAS PMID:21252223
- MutSgamma meiotic recombination complex: involved in, NAS PMID:38348856
- Synaptonemal complex: involved in, NAS PMID:27142324

Further genes annotated to more specific terms (26):
ANKLE1, ANKRD31, BRCA2, BRIP1, BRME1, C14orf39, CENPS, CENPX, EME1, EME2, ERCC4, FANCD2, FANCM, FIGNL1, FIRRM, HFM1, HSF2BP, M1AP, MUS81, PRDM9, RMI1, SLX4, SPIDR, TOP2A, TOP2B,
ZSWIM7

GO term: reciprocal meiotic recombination
The cell cycle process in which double strand breaks are formed and repaired through a single or double Holliday junction intermediate. This results in the equal exchange of genetic material between non-sister chromatids in a pair of homologous chromosomes. These reciprocal recombinant products ensure the proper segregation of homologous chromosomes during meiosis I and create genetic diversity.
Identifier: GO:0007131
Synonyms: gene conversion with reciprocal crossover
Parent terms: is a reciprocal homologous recombination; is a meiotic cell cycle process; part of meiosis I
Child terms with annotated genes: meiotic joint molecule formation (1); resolution of meiotic recombination intermediates (18); meiotic DNA double-strand break processing involved in reciprocal meiotic recombination (1); meiotic strand invasion involved in reciprocal meiotic recombination (1); meiotic DNA double-strand break formation involved in reciprocal meiotic recombination (1); chiasma assembly (5); double-strand break repair involved in meiotic recombination (12)
